von Hippel-Lindau disease
Caenorhabditis elegans, Alliance of Genome Resources disease annotations

An autosomal dominant disorder caused by mutations in a tumor suppressor gene. This syndrome is characterized by abnormal growth of small blood vessels leading to a host of neoplasms. They include HEMANGIOBLASTOMA in the RETINA; CEREBELLUM; and SPINAL CORD; PHEOCHROMOCYTOMA; pancreatic tumors; and renal cell carcinoma (see CARCINOMA, RENAL CELL). Common clinical signs include HYPERTENSION and neurological dysfunctions.

Identifier: DOID:14175
Synonyms: angiomatosis retinae; Familial Cerebelloretinal Angiomatosis; familial cerebello retinal angiomatosis; Hippel-Lindau disease; Hippel-Lindau syndrome; Lindau's disease
Parent terms: is a hemangioblastoma; is a Neurocutaneous Syndromes; is a Angiomatosis
Evidence codes: IEA electronic annotation; IMP mutant phenotype

Associated genes (6):
- zmp-6 (Peptidase metallopeptidase domain-containing protein): implicated via orthology, IEA based on MMP3 (Hsa)
- zmp-5 (Peptidase metallopeptidase domain-containing protein): implicated via orthology, IEA based on MMP3 (Hsa)
- cyd-1 (G1/S-specific cyclin-D): implicated via orthology, IEA based on CCND1 (Hsa)
- cat-1 (Major facilitator superfamily (MFS) profile domain-containing protein): marker via orthology, IEA based on SLC18A1 (Hsa)
- vhl-1 (von Hippel-Lindau tumor suppressor homolog): implicated, IMP PMID:20520707; IMP (ok161) PMID:20520707; IMP PMID:15361934 | implicated via orthology, IEA based on VHL (Hsa), Vhl (Dme), Vhl (Mmu), vhl (Dre)
- hif-1 (Hypoxia-inducible factor 1;PAS domain-containing protein): marker via orthology, IEA based on EPAS1 (Hsa) | implicated via orthology, IEA based on HIF1A (Hsa)
